GO0030317 sperm motility
Homo sapiens, miEAA, miRWalk GO mature

microRNAs (29):
hsa-miR-30a-5p, hsa-miR-26b-5p, hsa-miR-320a-3p, hsa-miR-133b, hsa-miR-98-5p, hsa-miR-23b-3p, hsa-miR-193b-3p, hsa-miR-484, hsa-miR-1-3p, hsa-miR-34a-5p, hsa-miR-7-5p, hsa-miR-34b-5p, hsa-miR-16-5p, hsa-miR-340-5p, hsa-miR-199a-3p, hsa-miR-562, hsa-miR-206, hsa-miR-1303, hsa-miR-335-5p, hsa-miR-31-5p, hsa-miR-331-3p, hsa-miR-130a-3p, hsa-miR-34b-3p, hsa-miR-449b-5p, hsa-miR-34c-5p,
hsa-miR-10a-5p, hsa-miR-449a, hsa-miR-375-3p, hsa-miR-124-3p
